4-nitrophenol metabolic process
Canis lupus familiaris, Gene Ontology annotations

The chemical reactions and pathways involving 4-nitrophenol, a nitroaromatic compound which is used in the production of dyes, leather treatment agents, fungicides and as an intermediate in the production of the insecticide parathion.

Identifier: GO:0018960
Synonyms: 4-nitrophenol metabolism; p-nitrophenol metabolic process; p-nitrophenol metabolism
Parent terms: is a phenol-containing compound metabolic process
Aspect: biological process
Evidence codes: IEA electronic annotation

Genes annotated directly (1):
- CYP2E1 (cytochrome P450 family 2 subfamily E member 1): involved in, IEA
